ATRIP (Homo sapiens): relations recorded in curated interaction databases

ATRIP interacts with ARL8A (BioGRID) [PMID 33961781]; ATG16L1 (BioGRID) [PMID 33961781]; ATG9A (BioGRID) [PMID 34369648]; ATM (BIND/BioGRID/HPRD) [PMID 15758953]; ATR (BIND/IntAct/DIP/BioGRID/HPRD) [PMID 11721054, 14657349, 14724280, 15210935, 15451423, 15538388 and 22 more]; AVPR2 (BioGRID) [PMID 33961781]; B3GNT8 (BioGRID) [PMID 33961781]; BRCA1 (IntAct/BioGRID) [PMID 17616665, 24073851, 29656893]; BRICD5 (BioGRID) [PMID 33961781]; C1orf94 (IntAct/BioGRID) [PMID 25416956]; CCDC28B (IntAct/BioGRID) [PMID 25416956]; CD70 (IntAct/BioGRID) [PMID 28514442, 33961781]; CDC23 (IntAct/BioGRID) [PMID 25416956]; CDC6 (BioGRID) [PMID 20048340]; CDK16 (IntAct/BioGRID) [PMID 25416956]; CDK9 (IntAct/BioGRID) [PMID 20930849]; CEP164 (BioGRID) [PMID 18283122]; CHEK1 (IntAct) [PMID 20639859]; CINP (IntAct/DIP/BioGRID) [PMID 19889979, 25416956]; CMKLR1 (BioGRID) [PMID 33961781]; CYB5B (BioGRID) [PMID 33961781]; EFNA4 (BioGRID) [PMID 33961781]; ETAA1 (BioGRID) [PMID 27723720, 30940728]; FAAP100 (BioGRID) [PMID 23723247]; FAAP24 (BioGRID) [PMID 18995830].
ATRIP interacts with FAM156A (IntAct/BioGRID) [PMID 25416956]; FAM156B (IntAct/BioGRID) [PMID 25416956]; FANCL (BioGRID) [PMID 23723247]; FXYD6 (BioGRID) [PMID 33961781]; FZD10 (IntAct/BioGRID) [PMID 28514442, 33961781]; GDA (BioGRID) [PMID 26344197]; GPR17 (BioGRID) [PMID 33961781]; H2BC5 (IntAct/BioGRID) [PMID 24981860]; HCRTR2 (BioGRID) [PMID 33961781]; HCST (BioGRID) [PMID 33961781]; HERC2 (BioGRID) [PMID 21775519]; HMGN1 (IntAct/BioGRID) [PMID 24981860]; HMGN2 (IntAct/BioGRID) [PMID 24981860]; HNRNPUL1 (BioGRID) [PMID 18480432]; HSCB (IntAct/BioGRID) [PMID 28380382]; IFT20 (IntAct/BioGRID/HPRD) [PMID 16189514, 33961781]; IKBKG (IntAct/BioGRID) [PMID 18583959]; INTS3 (BioGRID) [PMID 25916848]; IQCJ-SCHIP1 (BioGRID) [PMID 33961781]; JTB (BioGRID) [PMID 33961781]; KIR3DL2 (IntAct/BioGRID) [PMID 28514442, 33961781]; LMNA (BioGRID) [PMID 30419336]; LNX1 (IntAct/BioGRID) [PMID 25416956]; MCM2 (BioGRID) [PMID 21775519, 29442041]; MCM3 (BioGRID) [PMID 29442041].
ATRIP interacts with MCM5 (BioGRID) [PMID 29442041]; MCM6 (BioGRID) [PMID 29442041]; MCM7 (BioGRID/HPRD) [PMID 15210935, 15538388]; METTL21A (IntAct/BioGRID) [PMID 25416956]; MID2 (IntAct/BioGRID) [PMID 25416956]; MKI67 (IntAct/BioGRID) [PMID 26949251]; MLNR (BioGRID) [PMID 33961781]; MOS (IntAct/BioGRID) [PMID 25416956]; MRE11 (BioGRID) [PMID 24990965]; MSH2 (BioGRID) [PMID 14657349]; MUL1 (IntAct/BioGRID) [PMID 28514442, 33961781]; MX2 (IntAct/BioGRID) [PMID 25416956]; NBN (BIND/BioGRID/HPRD) [PMID 15758953, 17526493, 24990965]; NEK1 (BioGRID) [PMID 23345434]; NPEPL1 (BioGRID) [PMID 26344197]; OBSL1 (BioGRID) [PMID 31343991]; PEX14 (IntAct/BioGRID) [PMID 28514442, 34079125]; PHF5A (IntAct/BioGRID) [PMID 24981860]; PINK1 (BioGRID) [PMID 31300519]; PNKD (IntAct/BioGRID) [PMID 26186194, 28514442]; POLR1C (IntAct/BioGRID) [PMID 25416956]; PRKDC (BIND/BioGRID/HPRD) [PMID 15758953]; PTH1R (BioGRID) [PMID 33961781]; RAD17 (BioGRID) [PMID 15538388]; RAD50 (BioGRID) [PMID 24990965].
ATRIP interacts with RIBC2 (IntAct/HPRD) [PMID 16189514]; RPA1 (BioGRID/HPRD) [PMID 12791985, 15743907, 16407120, 17526493, 18936170, 21859891 and 9 more]; RPA2 (BioGRID) [PMID 17526493, 23723247, 24332808, 25916848, 31757956]; RPA3 (BioGRID) [PMID 23723247, 24332808]; RRM2B (IntAct/DIP) [PMID 19015526]; SCG2 (IntAct/BioGRID) [PMID 25416956]; SCHIP1 (BioGRID) [PMID 33961781]; SIRT2 (BioGRID) [PMID 26854234]; SPRY2 (IntAct/BioGRID) [PMID 25416956]; SPSB1 (BioGRID) [PMID 25916848]; SRP19 (IntAct/BioGRID) [PMID 24981860]; ST6GAL1 (IntAct/BioGRID) [PMID 28514442, 33961781]; TASOR2 (IntAct/BioGRID) [PMID 25416956]; TELO2 (BioGRID) [PMID 17384638]; TGOLN2 (BioGRID) [PMID 35696571]; TIMELESS (IntAct/BioGRID) [PMID 15798197, 24990965]; TIPIN (BioGRID) [PMID 20233725]; TOPBP1 (IntAct/BioGRID) [PMID 17616665, 20871591, 24990965, 30940728]; TP53BP1 (IntAct/BioGRID) [PMID 29656893]; TXLNA (BioGRID) [PMID 33961781]; ZBTB14 (BioGRID) [PMID 31757956].
ATRIP is in a complex with ATR (IntAct/CORUM) [PMID 14681455, 14724280, 28036033].